gamma-aminobutyric acid transport
Danio rerio, Gene Ontology annotations

The directed movement of gamma-aminobutyric acid (GABA, 4-aminobutyrate), an amino acid which acts as a neurotransmitter in some organisms, into, out of or within a cell, or between cells, by means of some agent such as a transporter or pore.

Identifier: GO:0015812
Synonyms: 4-aminobutanoate transport; 4-aminobutyrate transport; GABA transport
Parent terms: is a amino acid transport; is a carboxylic acid transport; is a nitrogen compound transport
Child terms with annotated genes: gamma-aminobutyric acid import (1)
Aspect: biological process
Evidence codes: IEA electronic annotation

Genes annotated directly: involved in, IEA (10):
- si:ch211-117c9.5 (si:ch211-117c9.5)
- si:ch211-132b12.2 (si:ch211-132b12.2)
- si:ch211-132b12.3 (si:ch211-132b12.3)
- si:ch211-132b12.6 (si:ch211-132b12.6)
- slc6a1a (solute carrier family 6 member 1a)
- slc6a1l (solute carrier family 6 member 1, like)
- slc6a22.1 (solute carrier family 6 member 22, tandem duplicate 1)
- slc6a6a (solute carrier family 6 member 6a)
- slc6a8 (solute carrier family 6 member 8)
- zgc:158427 (zgc:158427)

Further genes annotated to more specific terms (1):
- si:dkey-126h10.1 (si:dkey-126h10.1)
